Organism: Homo sapiens
Source: singleCellBase
Tissue: Islets

Markers, PMID 30010845 (2):
- CDKN1A (cyclin dependent kinase inhibitor 1A)
- CDKN1C (cyclin dependent kinase inhibitor 1C)

Markers, PMID 30760930 (3):
GLRA1 IGF2 MEG3

Cell type: Beta cells, Islets
Papers: Gene Signature of Proliferating Human Pancreatic alpha Cells | Diabetes relief in Mouse by glucose-sensing insulin-secreting Human alpha-cells
